Gene set: PMC6815046-13073 2019 678 MOESM3 ESM.xlsx-BAZ2B-Unnamed 0 BAZ2B
Species: Homo sapiens
Database: Enrichr library Rummagene transcription factors
Study: PMC6815046
Set type: gene sets mined from supplementary tables of open-access papers
Resource: https://rummagene.com/

Genes (74):
- RDX (radixin)
- YY1 (YY1 transcription factor)
- SP1 (Sp1 transcription factor)
- PHF8 (PHD finger protein 8)
- NUP153 (nucleoporin 153)
- TPR (translocated promoter region, nuclear basket protein)
- NIPBL (NIPBL cohesin loading factor)
- SMC3 (structural maintenance of chromosomes 3)
- RSF1 (remodeling and spacing factor 1)
- EPB41 (erythrocyte membrane protein band 4.1)
- CPAP (centrosome assembly and centriole elongation protein)
- MAML3 (mastermind like transcriptional coactivator 3)
- SPAG9 (sperm associated antigen 9)
- MECP2 (methyl-CpG binding protein 2)
- SMC1A (structural maintenance of chromosomes 1A)
- ROCK1 (Rho associated coiled-coil containing protein kinase 1)
- SIN3A (SIN3 transcription regulator family member A)
- BPTF (bromodomain PHD finger transcription factor)
- RELA (RELA proto-oncogene, NF-kB subunit)
- BIRC8 (baculoviral IAP repeat containing 8)
- TAF4 (TATA-box binding protein associated factor 4)
- BAZ2B (bromodomain adjacent to zinc finger domain 2B)
- MSN (moesin)
- WDR5 (WD repeat domain 5)
- TAF1L (TATA-box binding protein associated factor 1 like)
- ARID4B (AT-rich interaction domain 4B)
- PLXNB2 (plexin B2)
- HCFC1 (host cell factor C1)
- HDAC1 (histone deacetylase 1)
- CBX5 (chromobox 5)
- ATXN7 (ataxin 7)
- ARNT (aryl hydrocarbon receptor nuclear translocator)
- TAF1 (TATA-box binding protein associated factor 1)
- SMAD2 (SMAD family member 2)
- EP300 (EP300 lysine acetyltransferase)
- ABL1 (ABL proto-oncogene 1, non-receptor tyrosine kinase)
- SMAD4 (SMAD family member 4)
- RBBP4 (RB binding protein 4, chromatin remodeling factor)
- NCOR1 (nuclear receptor corepressor 1)
- HDAC2 (histone deacetylase 2)
- MAML1 (mastermind like transcriptional coactivator 1)
- BRD7 (bromodomain containing 7)
- BAZ1B (bromodomain adjacent to zinc finger domain 1B)
- CECR2 (CECR2 histone acetyl-lysine reader)
- CEBPB (CCAAT enhancer binding protein beta)
- TRRAP (transformation/transcription domain associated protein)
- CSNK2A1 (casein kinase 2 alpha 1)
- BAZ2A (bromodomain adjacent to zinc finger domain 2A)
- ATF7 (activating transcription factor 7)
- CSNK2A3 (casein kinase 2 alpha 3)
- DAXX (death domain associated protein)
- KMT2A (lysine methyltransferase 2A)
- ARHGAP17 (Rho GTPase activating protein 17)
- TCF3 (transcription factor 3)
- UBTF (upstream binding transcription factor)
- CENPC (centromere protein C)
- PAXIP1 (PAX interacting protein 1)
- NOTCH1 (notch receptor 1)
- XIAP (X-linked inhibitor of apoptosis)
- MDM2 (MDM2 proto-oncogene)
- NFKB1 (nuclear factor kappa B subunit 1)
- RBBP6 (RB binding protein 6, ubiquitin ligase)
- RB1 (RB transcriptional corepressor 1)
- YWHAQ (tyrosine 3-monooxygenase/tryptophan 5-monooxygenase activation protein theta)
- GTF2I (general transcription factor IIi)
- GFI1B (growth factor independent 1B transcriptional repressor)
- SREK1 (splicing regulatory glutamic acid and lysine rich protein 1)
- CASP2 (caspase 2)
- SPEN (spen family transcriptional repressor)
- SMARCA5 (SNF2 related chromatin remodeling ATPase 5)
- CTNNB1 (catenin beta 1)
- TCF12 (transcription factor 12)
- SS18 (SS18 subunit of BAF chromatin remodeling complex)
- SMARCC1 (SWI/SNF related BAF chromatin remodeling complex subunit C1)
